gorget
Drosophila melanogaster, Alliance of Genome Resources curated wild-type expression

A thin plate-like, bilaterally paired synaptic neuropil domain that protrudes medially from below the inferior clamp to the area between the great commissure and the central body. Its medial tip extends towards the noduli.

Identifier: FBbt:00040039
Synonyms: GOR; supracommissural VMC; VMCs
Parent terms: is a synaptic neuropil domain; part of ventral complex

Genes expressed here (2):
- beat-Vc (beaten path Vc): (adult stage, in situ reporter)
- dnc (dunce): (adult stage, in situ reporter)
